Idiopathic bronchiectasis
Homo sapiens, DisGeNET, all sources

UMLS: C0339985
Class: Disease or Syndrome

Score 0.3 or more (4):
CFTR SCNN1A SCNN1B SCNN1G

Score below 0.1, mostly text-mined (17):
HLA-C, ELANE, FLNB, HLA-DQA1, HLA-DRB1, CXCR1, KIR2DS1, KIR3DL2, ABCB4, SPINK1, TAP1, TAP2, USO1, NXF1, SEC14L2, RSPH1, SLC26A9
